Organism: Danio rerio
Source: Gene Ontology annotations
Aspect: biological process
Evidence codes: IMP mutant phenotype

Genes annotated directly (1):
- dlc (deltaC): acts upstream of or within, IMP PMID:24598161

Further genes annotated to more specific terms (2):
- smo (smoothened, frizzled class receptor)
- ezh1 (enhancer of zeste 1 polycomb repressive complex 2 subunit)

GO term: arterial endothelial cell differentiation
The process in which a relatively unspecialized endothelial cell acquires specialized features of an arterial endothelial cell, a thin flattened cell that lines the inside surfaces of arteries.
Identifier: GO:0060842
Parent terms: is a blood vessel endothelial cell differentiation
Child terms with annotated genes: arterial endothelial cell fate commitment (2)
